# regulation of monoatomic ion transport

Organism: Rattus norvegicus
Source: Gene Ontology annotations
Aspect: biological process
Further genes annotated only to more specific terms: 469
Evidence codes: IDA direct assay; IEA electronic annotation; ISO sequence orthology

Any process that modulates the frequency, rate or extent of the directed movement of charged atoms or small charged molecules into, out of or within a cell, or between cells, by means of some agent such as a transporter or pore.

Genes annotated directly (3):
- Drd1 (dopamine receptor D1): involved in, IDA PMID:14983054
- Fxyd7 (FXYD domain-containing ion transport regulator 7): involved in, IDA PMID:12093728; IEA
- Cldn10 (claudin 10): involved in, IEA; ISO

Genes annotated directly: involved in, IEA (6):
Fxyd3 Fxyd1 Fxyd2 Fxyd4 Fxyd6 Fxyd5

Identifier: GO:0043269
Parent terms: is a regulation of transport
Regulates: regulates monoatomic ion transport
Child terms with annotated genes: regulation of metal ion transport (420); regulation of serotonin secretion (11); regulation of monoatomic ion transmembrane transport (301); positive regulation of monoatomic ion transport (211); negative regulation of monoatomic ion transport (136); regulation of monoatomic anion transport (16)
